# GO0030049 muscle filament sliding

Organism: Homo sapiens
Source: miEAA, miRWalk GO mature

microRNAs (38):
hsa-miR-335-5p, hsa-miR-215-5p, hsa-miR-615-3p, hsa-miR-9-5p, hsa-miR-16-5p, hsa-miR-7-5p, hsa-let-7b-5p, hsa-miR-1910-5p, hsa-miR-130b-5p, hsa-miR-125a-5p, hsa-miR-21-5p, hsa-miR-155-5p, hsa-miR-940, hsa-miR-1301-3p, hsa-miR-99a-5p, hsa-miR-133a-3p, hsa-miR-31-5p, hsa-miR-92a-3p, hsa-miR-28-5p, hsa-miR-192-5p, hsa-miR-26b-5p, hsa-miR-138-5p, hsa-miR-17-5p, hsa-miR-17-3p, hsa-miR-128-3p,
hsa-miR-23a-3p, hsa-miR-3605-3p, hsa-miR-106b-5p, hsa-miR-124-3p, hsa-miR-30c-5p, hsa-miR-34a-5p, hsa-miR-375-3p, hsa-miR-877-5p, hsa-miR-30a-5p, hsa-miR-26a-5p, hsa-miR-145-5p, hsa-miR-1-3p, hsa-let-7f-5p
